P-type divalent copper transporter activity
Homo sapiens, Gene Ontology annotations

Enables the transfer of a solute or solutes from one side of a membrane to the other according to the reaction: ATP + H2O + Cu2+(in) = ADP + phosphate + Cu2+(out).

Identifier: GO:0043682
Parent terms: is a copper ion transmembrane transporter activity; is a P-type ion transporter activity; is a ATPase-coupled monoatomic cation transmembrane transporter activity
Aspect: molecular function
Evidence codes: ISS sequence or structural similarity

Genes annotated directly (1):
- ATP7A (ATPase copper transporting alpha): enables, ISS
